Organism: Homo sapiens
Source: Harmonizome dataset DrugBank Drug Targets
Set type: drug
Association: protein-drug associations by manual literature curation
Measurement: association by literature curation

Genes (22):
- PKIA (cAMP-dependent protein kinase inhibitor alpha)
- PVR (PVR cell adhesion molecule)
- CALM1 (calmodulin 1)
- ARF6 (ARF GTPase 6)
- NCOA1 (nuclear receptor coactivator 1)
- PRKACA (protein kinase cAMP-activated catalytic subunit alpha)
- APOM (apolipoprotein M)
- ABL1 (ABL proto-oncogene 1, non-receptor tyrosine kinase)
- GUCA1A (guanylate cyclase activator 1A)
- PPP3CA (protein phosphatase 3 catalytic subunit alpha)
- PPP3R1 (protein phosphatase 3 regulatory subunit B, alpha)
- FKBP1A (FKBP prolyl isomerase 1A)
- TRAPPC3 (trafficking protein particle complex subunit 3)
- INS (insulin)
- RCVRN (recoverin)
- HNF4A (hepatocyte nuclear factor 4 alpha)
- LY96 (lymphocyte antigen 96)
- GM2A (ganglioside GM2 activator)
- ARF1 (ARF GTPase 1)
- FABP2 (fatty acid binding protein 2)
- ECI2 (enoyl-CoA delta isomerase 2)
- TLR4 (toll like receptor 4)

Gene list: MYRISTIC ACID
A straight-chain, fourteen-carbon, long-chain saturated fatty acid mostly found in milk fat. (Chemical Entities of Biological Interest Ontology, CHEBI_28875)
Link: http://www.drugbank.ca/drugs/DB08231
